# sp4

Organism: Homo sapiens
Source: Harmonizome dataset GeneRIF Biological Term Annotations
Set type: biological term
Association: gene-biological term associations from literature-supported statements describing functions of genes
Measurement: association by literature curation

Sp4 transcription factor.  (NCBI Entrez Gene Database, 6671)

Genes (16):
- GRIN1 (glutamate ionotropic receptor NMDA type subunit 1)
- PDE6B (phosphodiesterase 6B)
- SP1 (Sp1 transcription factor)
- PPARG (peroxisome proliferator activated receptor gamma)
- GNB1 (G protein subunit beta 1)
- CADM1 (cell adhesion molecule 1)
- SP4 (Sp4 transcription factor)
- ASS1 (argininosuccinate synthase 1)
- ESR1 (estrogen receptor 1)
- KDR (kinase insert domain receptor)
- SP3 (Sp3 transcription factor)
- MIR27A (microRNA 27a)
- RELA (RELA proto-oncogene, NF-kB subunit)
- ZBTB10 (zinc finger and BTB domain containing 10)
- MMP2 (matrix metallopeptidase 2)
- NFKB1 (nuclear factor kappa B subunit 1)
